# dystonia 32

Organism: Drosophila melanogaster
Source: Alliance of Genome Resources disease annotations
Evidence codes: IEA electronic annotation

A dystonia characterized by onset of symptoms in adulthood, sustained or intermittent muscle contractions causing abnormal movements or posturing. The disorder is slowly progressive with eventual generalized involvement of the limbs, trunk, neck, and larynx, resulting in dysarthria and dysphagia. Brain imaging may show abnormalities in the basal ganglia that has material basis in homozygous mutation in the VPS11 gene on chromosome 11q23.

Associated genes (1):
- Vps11 (Vacuolar protein sorting 11): implicated via orthology, IEA based on VPS11 (Hsa)

Identifier: DOID:0060939
Synonyms: DYT32
Parent terms: is a autosomal recessive disease; is a dystonia
